GO term: detection of bacterium
Species: Gallus gallus
Database: Gene Ontology annotations
Description: The series of events in which a stimulus from a bacterium is received and converted into a molecular signal.
Identifier: GO:0016045
Synonyms: detection of bacteria
Parent terms: is a response to bacterium; is a detection of other organism
Child terms with annotated genes: detection of bacterial lipoprotein (7)
Aspect: biological process
Evidence codes: IEA electronic annotation

Genes annotated directly (2):
- NOD1 (nucleotide binding oligomerization domain containing 1): involved in, IEA
- PGLYRP2 (peptidoglycan recognition protein 2): involved in, IEA

Further genes annotated to more specific terms (7):
A0A8V0ZNN7, A0A8V0ZZW0, A0A8V1A5B4, CD163L, LOC121113258, SCARI94, TLR2B
